Organism: Mus musculus
Source: Gene Ontology annotations
Aspect: biological process
Evidence codes: IBA biological aspect of ancestor; IDA direct assay; IEA electronic annotation; IGI genetic interaction; IMP mutant phenotype; ISO sequence orthology; ISS sequence or structural similarity

Genes annotated directly (42):
- C5ar1 (complement component 5a receptor 1): acts upstream of or within, IMP (occurs in peritoneal cavity; results in movement of leukocyte) PMID:17114491; IMP (occurs in peritoneal cavity; results in movement of neutrophil) PMID:17114491
- Ccl2 (C-C motif chemokine ligand 2): involved in, ISO; IEA
- Ccl3 (C-C motif chemokine ligand 3): involved in, ISS; ISO; IEA
- Cklf (chemokine-like factor): involved in, ISO; IEA
- Csf3r (colony stimulating factor 3 receptor): acts upstream of or within, IMP PMID:10485650
- Cx3cl1 (C-X3-C motif chemokine ligand 1): acts upstream of or within, IDA PMID:9177350
- Cxadr (coxsackie virus and adenovirus receptor): involved in, ISS; ISO
- Cxcl1 (C-X-C motif chemokine ligand 1): involved in, ISO
- Cxcl15 (C-X-C motif chemokine ligand 15): acts upstream of or within, IDA PMID:10228029 | involved in, IBA
- Cxcl17 (C-X-C motif chemokine ligand 17): involved in, IMP PMID:38298146
- Cxcl2 (C-X-C motif chemokine ligand 2): involved in, ISO; IEA
- Cxcl3 (C-X-C motif chemokine ligand 3): involved in, IDA PMID:14764687; ISO; IEA
- Cxcl5 (C-X-C motif chemokine ligand 5): involved in, IBA; IEA
- Cxcr2 (C-X-C motif chemokine receptor 2): involved in, IBA; ISO; IEA
- Dpep1 (dipeptidase 1): involved in, IMP PMID:31442408
- Fcer1g (Fc receptor, IgE, high affinity I, gamma polypeptide): acts upstream of or within, IMP PMID:10229794; IMP PMID:11420040; IMP PMID:8976192
- Fcgr3 (Fc receptor, IgG, low affinity III): acts upstream of or within, IMP PMID:11420040
- Gpr35 (G protein-coupled receptor 35): involved in, ISS; IEA; ISO
- Ifng (interferon gamma): acts upstream of or within, IDA PMID:12925700; IMP PMID:12925700
- Il17b (interleukin 17B): acts upstream of or within, ISO PMID:10749887
- Il1b (interleukin 1 beta): acts upstream of or within, IDA PMID:12925700
- Itga1 (integrin alpha 1): acts upstream of or within, IMP PMID:10528208
- Itga9 (integrin alpha 9): acts upstream of or within, IGI with Spp1 (results in movement of mature neutrophil) PMID:21321126
- Itgam (integrin alpha M): acts upstream of or within, IMP PMID:10528208
- Itgb2 (integrin beta 2): acts upstream of or within, IMP PMID:10528208 | involved in, IBA; IEA; ISO
- Pde4b (phosphodiesterase 4B, cAMP specific): acts upstream of or within, IMP PMID:15585880
- Pde4d (phosphodiesterase 4D, cAMP specific): acts upstream of or within, IMP PMID:15585880
- Pikfyve (phosphoinositide kinase, FYVE type zinc finger containing): involved in, IDA PMID:28779020; IBA; IEA; ISO
- Ppia (peptidylprolyl isomerase A): involved in, ISS; ISO
- Prex1 (phosphatidylinositol-3,4,5-trisphosphate-dependent Rac exchange factor 1): acts upstream of or within, IGI with Vav3 PMID:21179475; IGI with Vav1 PMID:21179475
- Prkca (protein kinase C, alpha): acts upstream of or within, IMP PMID:12928424
- S100a8 (S100 calcium binding protein A8 (calgranulin A)): involved in, ISS; IBA; IEA; ISO
- S100a9 (S100 calcium binding protein A9 (calgranulin B)): involved in, ISS; IBA; ISO
- Slc37a4 (solute carrier family 37 (glucose-6-phosphate transporter), member 4): acts upstream of or within, IMP (occurs in peritoneal cavity; results in movement of neutrophil) PMID:16891306
- Spp1 (secreted phosphoprotein 1): acts upstream of or within, IDA (results in movement of mature neutrophil) PMID:21321126; IGI with Itga9 (results in movement of mature neutrophil) PMID:21321126
- Srp54a (signal recognition particle 54A): involved in, ISS
- Syk (spleen tyrosine kinase): involved in, ISS; IEA; ISO
- Tgfb2 (transforming growth factor, beta 2): involved in, ISS
- Trem1 (triggering receptor expressed on myeloid cells 1): acts upstream of or within, IGI with Trem3 PMID:23241959 | involved in, IBA
- Trem3 (triggering receptor expressed on myeloid cells 3): acts upstream of or within, IGI with Trem1 PMID:23241959 | involved in, IBA
- Vav1 (vav guanine nucleotide exchange factor 1): acts upstream of or within, IGI with Prex1 PMID:21178006
- Vav3 (vav guanine nucleotide exchange factor 3): acts upstream of or within, IGI with Prex1 PMID:21178006

Genes annotated directly: involved in, IEA; ISO (6):
Ppib, Pik3ca, Edn2, Edn3, Gbf1, Bsg

Genes annotated directly: involved in, IBA; ISO (4):
- Gm5849 (predicted gene 5849)
- Itgb2l (integrin beta 2-like)
- Jaml (junction adhesion molecule like)
- Lgals3 (lectin, galactose binding, soluble 3)

Genes annotated directly: involved in, IBA (7):
- Ccl27a (C-C motif chemokine ligand 27A)
- Ccl28 (C-C motif chemokine ligand 28)
- Cxcl10 (C-X-C motif chemokine ligand 10)
- Cxcl13 (C-X-C motif chemokine ligand 13)
- Cxcl9 (C-X-C motif chemokine ligand 9)
- Cxcr1 (C-X-C motif chemokine receptor 1)
- Pf4 (platelet factor 4)

GO term: neutrophil chemotaxis
The directed movement of a neutrophil cell, the most numerous polymorphonuclear leukocyte found in the blood, in response to an external stimulus, usually an infection or wounding.
Identifier: GO:0030593
Parent terms: is a granulocyte chemotaxis; is a neutrophil migration
